# Primary visual area

Organism: Mus musculus
Source: Enrichr library Allen Brain Atlas
Set type: genes expressed above or below the brain average in a brain structure
Resource: http://www.brain-map.org/

Up-regulated or higher (301):
Dact2, Cand2, Mapk4, Sox18, PCDHGB3, Ccn1, Or52i2, Pdzrn3, Nlk, Klf4, Irs2, Erf, Psmg3, Crnkl1, Pcsk1, Nr2f6, Mapk10, Mical1, Cyb5r2, Itga4, Npnt, Tnrc18, Pak6, Nfix, Egr3,
Jsrp1, Or6a2, Hoxc12, R3hdm1, C3ORF70, Pim3, Foxo3, Dlg1, Tdg, Pigh, Satb1, Per2, Dpy19l1, Mpig6b, 6430548M08Rik, C17ORF53, Rnf214, Adrb1, Pabpn1l, Slc9a5, CXORF56, C17ORF59, Susd4, Hsd17b6, Rhobtb2,
Plekha4, Zbed3, Dll4, Cntn3, Sytl2, Hdhd5, Wnt10a, Trak2, Abhd14a, Tas1r1, Chchd5, Tbc1d30, Cldn23, Septin8, Polr3h, Snx12, Rbm6, Atoh8, Trpv2, Ppm1l, Arpp21, KIAA1244, Midn, Dennd5b, Hic1,
Rab11fip4, Casz1, Cdkn1a, Hdac7, Kcnh5, Trib1, Raph1, Galnt7, Slc9a9, Ing2, Hmgcr, Blvrb, Arhgap32, Tlnrd1, Vgll4, Ubtd2, Syn1, Kcnq5, Ccl20, Insm2, Pde8b, Dio2, Fmr1, Fbxo41, Pdlim1,
KIAA1549L, Gdf7, Or14j1, Cpxcr1, Stx1a, Pqbp1, Septin1, Satb2, OR8H1, Ppp1r3b, Nrarp, Or13a1, Il17ra, Slc60a1, Zdhhc8, Hhipl2, Cyyr1, Mras, Fosb, B9d2, Spag5, Ddx19a, Aggf1, Hs6st3, Slc6a16,
Ldaf1, Gadd45b, Scarf1, St14, Hspa12b, Epha4, Myrip, ZNF606, Clec4f, Dnai2, Rfx4, Zfp451, Prag1, Timm8b, Pitx3, Gpam, Gnpnat1, Pip5k1c, Rgl3, Prrg3, Cldn9, Nfatc4, Chrm4, Abl1, Egr1,
Dtwd1, C10ORF71, Pak5, Zbtb16, Prcp, Dusp6, Yy1, Crybb1, Trim54, Fibin, Zfp655, Csgalnact1, Slc25a43, Ier5, Egr2, Spred1, Cd34, Ptn, Afap1l1, Ang, Lims2, Boll, Rorb, Slc14a2, Hoxd12,
Dusp3, Tnfrsf11a, Zfp281, Gpr132, Mybl1, Opn1sw, Abcb6, Tgfbr1, Fos, Rbfa, Nectin3, Gpa33, Slamf6, Sumo2, Pdk1, Mphosph6, Ifitm5, Tnfrsf19, Rfc5, Pknox2, Nr4a3, Xkr7, Csrnp3, Ykt6, Arhgef7,
Wnt9a, CLEC18B, Rnaseh1, Gsc2, Mmp25, ZNF282, Pdp1, C17ORF89, Nmrk2, Nr4a1, Ppid, Coch, Nudt17, Mad2l2, Cuedc1, Tanc2, Heatr3, Gatad2a, Frmd6, Or52b4, Akirin1, Sinhcaf, Rpp25, Per1, Kcnb1,
Fadd, Adamts9, Tyrp1, Nrtn, Arfgap3, Igsf9b, Spats2l, Ptgs2, Xab2, Arc, Sdf2l1, Nmd3, Osbpl3, KIAA1107, Lamc2, Il1r2, Pcdhb4, Cdh12, Zfp428, Hpgds, Map3k11, Cux2, Stk35, Or4k2, Osbpl11,
Ca5a, Prkx, Sema3g, Tbc1d1, E2f8, Gale, Hddc3, Cyth2, Mall, Arl4d, Dusp14, Cebpd, Baz1a, Dhh, Irx6, Thbs4, Slc27a5, Osbpl10, Tmem86a, Mrpl55, Itga8, Hrh1, Mertk, Mat2b, Myl4,
Hmx2, Ndufaf3, Stard8, Tmem198, Atg4c, Nherf4, Bhlhe40, Nr3c1, Lpar5, Igfn1, Hrh2, Zbtb45, Mtpn, Gca, Gipc1, Ccdc86, Egln1, Ammecr1l, Atrip, Tmod4, Klf5, Hkdc1, Or1b1, Chmp4c, Nptx2,
Acsm5

Down-regulated or lower (300):
Cd69, Gpr137, Aif1l, Usp50, Nodal, Zfp30, Abcc12, Nbas, Slc39a12, Igf2, Reps1, Klkb1, Crat, Lrrc49, Gfap, Sgpp1, Meox2, Atox1, Igfbp3, Ankfn1, Prune2, Hspb8, Abhd4, S100pbp, Slbp,
Aarsd1, Gnb3, Dbi, Igdcc4, Rbm4, Prr18, Sms, Ube2q2, Il17rc, Lrig1, Ift52, Dtd1, Polr3e, Tmem63a, Glra1, Srprb, Jkamp, Higd1a, Txnip, Ublcp1, Srd5a3, Rbm11, Msl1, Nrg4, Samhd1,
Maged2, Hopx, Chd7, Mettl21a, Mvk, Scpep1, Cachd1, Il17rb, Flt1, Got1l1, Cd247, Stab1, Creb3l1, Comtd1, SERPINB1, Pik3ip1, Rassf2, Ldlr, Tmprss11a, Lgals8, Col11a1, Armcx6, Rpp21, Elof1, C9ORF85,
Pla2g4c, Ythdf2, Hcn3, TAS2R16, Wscd1, Hck, Casp2, Mia2, Slc6a9, Clca2, Bcs1l, Fbxl4, Gmps, Adgrg1, Lrsam1, Slc8a3, Tcea3, Snx22, Arrdc1, Enpp4, Adora3, Msto1, Aamp, Fads1, Pacrgl,
Adam28, Rnaseh2a, MZT2A, Apool, Ache, Entpd2, Grb10, Tmem176a, Top3a, Rfk, Pnpla6, Cacng5, Card9, Dctd, Lhfpl3, Slc33a1, Timcc, Cyb561d2, Rab39a, Cyp1b1, Ece2, Raf1, Tmem186, Cdk18, Isoc1,
Necab2, Tyk2, Trip11, Scand1, Prr5l, Gkap1, Rec8, Rnf128, Pgm1, Vav1, Ret, Npc1, Nit2, NAT6, Txnrd3, Sbno2, Plac8, Dlk1, Gprc5b, Slc6a11, C1ql2, Zng1, Fah, Insl5, Cimap1d,
Cd74, Fabp5, Ascc2, Kcnh8, Ncam1, Sfrp2, Gnai3, Pcbd1, Mxra8, Tmem106c, Tbxas1, Stambpl1, Timp1, Lrrc27, Pbx3, Fzd8, Mecp2, Asb15, Tgds, Reep4, Mepce, Dnajb4, Slc17a6, Coq7, Dpysl3,
Samd14, Zfand2a, Mtss1, Hcrtr1, Htr2c, Ube3a, Pdgfrl, Wt1, Zmpste24, S100b, Dennd1b, Selenop, Atp1a2, Use1, Col9a1, Gpld1, Fstl1, Zbtb20, Rasgrp3, Vasp, Atp11a, Ech1, Vat1l, Slc38a1, Akr1d1,
Copa, Catsper3, Bcan, Amy2b, Epm2aip1, Pld2, Dock6, Slc22a12, Sigirr, Hpf1, Mrpl19, Mospd1, Cd320, St8sia1, Cp, Mlf1, Prss50, Carhsp1, Gp1ba, Ppp4c, Dis3l, Tcta, Rftn1, CYP2J2, Tapbp,
Fa2h, Slc16a4, Aldh1l1, Enkur, Gsto1, Mpnd, Sparc, Acy3, Gpc5, Kctd9, Fastkd2, Dnai7, Get1, Itpk1, Slc35a3, Sema5a, Inpp4b, Ahcyl2, Hmga1, Abhd3, Myc, Aqp4, Spag1, Axl, Pde6h,
Anln, Sdc4, Letmd1, Hook3, Fig4, Pcbp3, Itih3, Ppp1r27, Gfra1, Wdr55, Espl1, Bcl2l12, Hs6st2, Tppp3, P2ry14, Pde3a, Sned1, Me1, Cdc50b, Slc5a3, Zbtb7c, Dck, Fgfr1, Tspan4, Ndufaf1,
Abcc2, Exosc3, Fbxl21, Tfpi, Aldh16a1, Vim, Akap8, SULT1C3, Glo1, Mmp15, Cmtm5, Mylk, Pak2, Klhl24, C4ORF51, Relb, Styxl1, Actr5, Limk2, Abcg2, Carmil3, Isl1, Isyna1, Ostc, Top1mt
